Gene list: reticulocytopenia
Species: Homo sapiens
Database: Harmonizome dataset HPO Gene-Disease Associations
Description: A reduced number of reticulocytes in the peripheral blood. (Human Phenotype Ontology, HP_0001896)
Link: http://compbio.charite.de/hpoweb/showterm?id=HP:0001896
Set type: phenotype
Association: gene-phenotype associations by mapping disease genes to disease phenotypes
Measurement: association by data aggregation

Genes (9):
- FANCC (FA complementation group C)
- FANCA (FA complementation group A)
- FANCE (FA complementation group E)
- TCN2 (transcobalamin 2)
- FANCD2 (FA complementation group D2)
- RPS24 (ribosomal protein S24)
- RPL15 (ribosomal protein L15)
- RPS17 (ribosomal protein S17)
- RPS19 (ribosomal protein S19)
